Organism: Homo sapiens
Source: ChEA3 tissue library, urinary
Content: genes co-expressed with the factor in samples of this tissue

Co-expressed genes (300):
CASP8AP2, ZNF512, ZFP90, CIBAR1, KLRA1P, ZNF550, PARG, ZNF518A, PARGP1, ALG10, SLC30A5, MRPS31P4, ULK4P2, RP1-152L7.5, TEX21P, ZNF23, TAS2R12P, RPSAP41, RFPL1, ULK4P1, MRPL35P3, TDH, GLUD1P3, ATE1OSP, ULK4P3,
PFN1P4, OR52H2P, BMS1P4, RP11-15H20.8, ZNF705EP, PARP4P3, DEFB109B, RP11-98L12.2, RP11-402G3.5, CTC-295J13.3, RP11-382B18.5, RP11-266K4.1, RP11-77K12.5, GPR79P, AC243587.1, HMGN2P5, OR7E12P, RP11-303G3.6, AC016582.2, TRGV2, TBC1D26, IDSP1, CTD-2313N18.7, NKAPP1, ENPP7P1,
BMS1P21, PPP1R2P1, H3P4, AC005779.2, DEFB109D, FAM238A, RP11-795F19.5, LGALS9DP, RP11-508N22.9, RP11-506K19.1, RP11-27I1.4, RP11-402G3.3, AC131097.4, ADAM20P1, SMURF2P1, RP11-403P17.5, PFN1P6, SIGLEC22P, ZCCHC18, PHF24, AP002884.2, TSTD3P, ADAM21, CCDC192, LA16C-306E5.2,
PFN1P8, AGAP10P, LRRC37BP1, FAM90A2P, INHCAP, HSFY2, MIPEPP3, ZNF705A, MISFA, TRGV1, MYOT, BMS1P7, DEFB109A, PFN1P3, SPTLC1P1, AC055876.1, RSU1P3, RP11-404P21.9, RP11-505K9.4, HCG27, BBOF1, ANTXRLP1, RP11-113D6.10, GOLGA8M, MBL1P,
RP11-236F9.2, FAM187B2P, IFITM4P, RP4-614O4.11, PKD1L3, TEX12, RP11-369J21.13, RP11-145E5.5, RP11-848G14.2, AF011889.5, CTXN2, RP11-23J9.7, RP11-55J15.2, RP11-472I20.5, RPS10P2, CTD-2285G11.1, PGBD4P3, HCG22, RP1-302G2.5, RP5-937E21.8, RP11-885B4.2, OR2C3, RP11-1221G12.2, RP11-403I13.9, TRBV27,
RP11-474N8.9, STRIP1, AC092835.2, XX-FW81066F1.2, GLUD1P2, TPTE2P3, RP11-844P9.2, RP11-586K12.13, ZNF57, RP11-697N18.3, RP1-37E16.12, ANOS2P, PPP1R2, ERCC8, AC130709.1, RP11-763B22.3, CCL27, RP13-33H18.1, BMS1P2, RP11-343C2.9, RP11-193F5.4, KIF27, RPL23AP53, RP11-407P15.1, AC027682.1,
FAM86FP, SRP54-AS1, RP11-12A20.11, FAM86HP, OR5BK1P, ZBTB32, RP11-295P9.13, AC018804.6, RP11-123K3.4, SPDYE18, RP11-15B24.3, RP11-403I13.4, RP11-403F21.4, CEP164P1, RP4-777O23.3, RP11-672F9.1, MRPS31P5, TRGV5, SUGT1P1, MBL3P, RP11-529I21.2, RRN3P2, YTHDF3, NUP210P3, RP11-727A23.8,
CTD-2207L17.1, RP11-81A22.5, RP11-244K5.6, RP11-301M17.1, ARSLP1, PIK3R6, CCDC150P1, ZRANB1, WASHC2FP, AC023908.1, RPS4XP16, LINC00674, RP11-1280N14.3, CSPG4P5, RAB40A, IQCH, RP11-231C14.6, RPL23AP34, SHISA6, RP11-458D21.5, DCP1A, BLID, CH17-13I23.3, RP11-1223D19.2, CSNK1G1,
RP11-84A14.6, KIZ, AL135791.1, SYNJ2BP-COX16, HMGN2P28, RP11-340E6.1, C3orf80, RP11-342A23.1, AC007272.3, RP11-69H7.2, AC213203.1, ALX3, SIGLEC16, ZNF137P, PTCHD3P1, OR5AH1P, OR7E13P, CC2D2B, RP11-23J9.6, PGA5, OR52V1P, RNASE3, FAM90A1, RP3-465N24.5, RP11-903H12.5,
BMS1P3, RP11-58C22.1, FGF10, AC010547.9, ZNF337, RP11-274B21.13, SEC22B, SERTM2, TSSK1B, GS1-259H13.13, RP11-96L14.7, ABCB4, RP5-1173I20.1, CR848007.2, FAM91A3P, TRGV3, RP11-192N10.2, OR2A1, AC090958.5, RP11-574K11.31, RPL23AP51, REP15, BTNL10P, RP11-119D9.4, TRGV4,
RP11-1277A3.2, OR8T1P, RP11-73B2.6, BTG1P1, RP11-157L3.6, ZNF596, RP11-419C5.2, EEF1DP7, XXBAC-BPG181B23.6, PRSS51, RP11-454P7.3, SERGEF, UBXN8, PTMAP4, CYP2G1P, RPS21P4, SVIL2P, AC009120.3, RP11-551L14.8, UBE2Q2P16, ACKR5, AGAP13P, AC004381.8, ZNF883, RPS3AP34,
RNASE4, BEND3P3, AC007875.2, RFPL3S, RP11-756A22.7, TIRAP, NPIPB1P, CSAG2, RP11-495P10.10, CTD-2666L21.1, RP11-686G8.1, LMO7DN, RP11-453E17.3, RP11-632K20.2, RPL7P42, CERS6, GCSHP3, GLUD1P6, GFOD3P, VPS11, MICE, NBPF1, ZNRF2P2, RP11-727A23.1, NUDT3

Transcription factor: ZNF322 (zinc finger protein 322)
